Organism: Homo sapiens
Source: miEAA, GO Annotations indirect mature

microRNAs (114):
- hsa-let-7b-5p
- hsa-let-7e-5p
- hsa-miR-100-5p
- hsa-miR-106b-5p
- hsa-miR-1238-5p
- hsa-miR-1245a
- hsa-miR-1251-5p
- hsa-miR-1252-3p
- hsa-miR-125b-5p
- hsa-miR-1264
- hsa-miR-127-5p
- hsa-miR-129-5p
- hsa-miR-1296-3p
- hsa-miR-1297
- hsa-miR-1301-3p
- hsa-miR-1305
- hsa-miR-130b-5p
- hsa-miR-140-5p
- hsa-miR-142-3p
- hsa-miR-149-5p
- hsa-miR-150-5p
- hsa-miR-17-5p
- hsa-miR-181a-5p
- hsa-miR-181b-5p
- hsa-miR-181d-5p
- hsa-miR-182-5p
- hsa-miR-192-5p
- hsa-miR-193b-3p
- hsa-miR-194-5p
- hsa-miR-19a-3p
- hsa-miR-19b-3p
- hsa-miR-200b-3p
- hsa-miR-200c-3p
- hsa-miR-215-5p
- hsa-miR-218-5p
- hsa-miR-219a-1-3p
- hsa-miR-23b-3p
- hsa-miR-25-3p
- hsa-miR-2681-5p
- hsa-miR-26a-5p
- hsa-miR-26b-5p
- hsa-miR-302c-5p
- hsa-miR-30a-3p
- hsa-miR-30c-5p
- hsa-miR-3143
- hsa-miR-3173-3p
- hsa-miR-3183
- hsa-miR-32-5p
- hsa-miR-324-3p
- hsa-miR-325
- hsa-miR-328-5p
- hsa-miR-338-5p
- hsa-miR-33a-3p
- hsa-miR-374a-5p
- hsa-miR-4264
- hsa-miR-4268
- hsa-miR-429
- hsa-miR-4328
- hsa-miR-4428
- hsa-miR-4433b-3p
- hsa-miR-4447
- hsa-miR-4465
- hsa-miR-4472
- hsa-miR-4481
- hsa-miR-4517
- hsa-miR-4635
- hsa-miR-4641
- hsa-miR-4684-5p
- hsa-miR-4723-3p
- hsa-miR-4745-5p
- hsa-miR-4758-5p
- hsa-miR-4765
- hsa-miR-4797-3p
- hsa-miR-498-5p
- hsa-miR-517-5p
- hsa-miR-5193
- hsa-miR-539-5p
- hsa-miR-543
- hsa-miR-555
- hsa-miR-5586-3p
- hsa-miR-5680
- hsa-miR-5681b
- hsa-miR-571
- hsa-miR-574-3p
- hsa-miR-574-5p
- hsa-miR-595
- hsa-miR-601
- hsa-miR-615-3p
- hsa-miR-628-3p
- hsa-miR-6507-3p
- hsa-miR-6512-5p
- hsa-miR-660-3p
- hsa-miR-6729-3p
- hsa-miR-6755-5p
- hsa-miR-6769b-3p
- hsa-miR-6795-5p
- hsa-miR-6818-5p
- hsa-miR-6835-5p
- hsa-miR-6841-5p
- hsa-miR-6867-5p
- hsa-miR-6885-3p
- hsa-miR-6885-5p
- hsa-miR-6887-5p
- hsa-miR-6891-5p
- hsa-miR-7109-5p
- hsa-miR-769-5p
- hsa-miR-802
- hsa-miR-8079
- hsa-miR-9-5p
- hsa-miR-92a-3p
- hsa-miR-92b-3p
- hsa-miR-93-5p
- hsa-miR-935
- hsa-miR-942-5p

microRNA set: N-terminal peptidyl-lysine acetylation (GO:0018076)
